Disease: Van Esch-O'Driscoll syndrome
Species: Caenorhabditis elegans
Database: Alliance of Genome Resources disease annotations
Description: A syndromic X-linked intellectual disability characterized by variable degrees of intellectual disability, moderate to severe short stature, microcephaly, hypogonadism, and variable congenital malformations that has material basis in hemizygous mutation in the POLA1 gene on chromosome Xp22.1-p21.3.
Identifier: DOID:0111840
Synonyms: MENTAL RETARDATION, X-LINKED, SYNDROMIC, VAN ESCH-O'DRISCOLL TYPE; MRXSVEOD; VEODS; X-LINKED INTELLECTUAL DISABILITY, VAN ESCH TYPE
Parent terms: is a syndromic X-linked intellectual disability; is a X-linked recessive disease
Evidence codes: IEA electronic annotation

Associated genes (1):
- pola-1 (DNA polymerase): implicated via orthology, IEA based on POLA1 (Hsa)
